Organism: Homo sapiens
Source: TISSUES (Jensen lab), knowledge channel; confidence from 1 to 5
Aspect: BrendaTissueOBO

Genes annotated directly: confidence 4, UniProtKB-RC (87):
AFMID ALDH1A3 ALDH3B2 AMACR ANO9 APOL2 B2RA73_HUMAN BPIFA2 BPIFB1 BTG1 C1QTNF3 CD46 CEP120 CLUH CST4 CST5 DGCR8 DNAJC7 EMC1 EXOSC6 FAM114A1 FBXW7 FIGN GALNT1 GALNT3
GDPGP1 GET3 GPC1 GSDMD H6PD HOXA10 HSPB7 HTN1 HTN3 KDM3A KIF16B KIF2A KLK1 LPO MEIS3 MIA2 MIGA1 MPP2 MTUS1 MUC5AC MUC5B MUC7 MYO6 NPHP3 OVOL1
PCNX4 PDS5A PHKG1 PIWIL4 PM20D2 POU6F1 PRH1 PRH2 PRKACB PRR27 RILPL2 RNF150 RPL22 RPS17 RTP2 SHPRH SIPA1L2 SIX2 SLC12A8 SLC25A28 SLC7A6 SLPI SMR3B SPR SPRR3
ST3GAL1 TEP1 THOC2 TRAK1 TRIM7 TSPAN9 VGLL4 WDR5 ZBTB7B ZMYND8 ZNF274 ZNF766

Term: salivary gland
The glands of the oral cavity whose combined secretion constitutes the saliva.
Identifier: BTO:0001203
Parent terms: is a exocrine gland; part of mouth
Child terms with annotated genes: parotid gland (6); sublingual gland (2); submandibular gland (8)
